Organism: Homo sapiens
Source: Enrichr library DisGeNET
Set type: genes associated with a disease
Resource: https://www.disgenet.org

Genes (12):
SOD2 ZC4H2 NOS1 CXCL9 CXCL11 IFNA6 CYP2D6 CCKBR CCL11 IL4R CAT NOS2

Gene list: MILES-CARPENTER X-LINKED MENTAL RETARDATION SYNDROME
